Organism: Homo sapiens
Source: Harmonizome dataset HMDB Metabolites of Enzymes
Set type: metabolite
Association: protein-metabolite associations by manual literature curation
Measurement: association by literature curation

Genes (34):
APOA1, APOA4, APOA5, APOB, APOC3, APOE, CD36, CEL, CES1, CETP, CPT1A, CPT1B, CPT2, DGAT1, DGAT2, LIPA, LIPC, LIPE, LIPF, LIPG, LPL, MGLL, MOGAT1, MOGAT2, MOGAT3,
MTTP, P4HB, PLB1, PNLIP, PNLIPRP1, PNLIPRP2, PNPLA3, PNPLA4, SLC27A1

Gene set: TG(22:5(7Z,10Z,13Z,16Z,19Z)/15:0/22:5(7Z,10Z,13Z,16Z,19Z))
Link: http://www.hmdb.ca/metabolites/HMDB55807
